# decreased oxygen consumption

Organism: Mus musculus
Source: Mouse Genome Informatics, Mammalian Phenotype annotations of single-gene genotypes

less than the normal rate at which oxygen enters the blood from alveolar gas; this is equal in the steady state to the consumption of oxygen by tissue metabolism throughout the body

Genes whose perturbation gives this phenotype (66):
- Acot13 (acyl-CoA thioesterase 13): Acot13<tm1Deco>/Acot13<tm1Deco> PMID:22345407
- Angptl6 (angiopoietin-like 6): Angptl6<tm1Yo>/Angptl6<tm1Yo> PMID:15778720
- Apln (apelin): Apln<tm1Tq>/Apln<tm1Tq> PMID:19767528; Apln<tm1Tq>/Y PMID:19767528
- Brs3 (bombesin-like receptor 3): Brs3<tm1Hoh>/Brs3<tm1Hoh> PMID:9367152
- Bscl2 (BSCL2 lipid droplet biogenesis associated, seipin): Bscl2<tm1Geno>/Bscl2<tm1Geno> PMID:23680914
- C2cd5 (C2 calcium-dependent domain containing 5): C2cd5<Gt(IST12020E4)Tigm>/C2cd5<Gt(IST12020E4)Tigm> PMID:29378832
- Ccar2 (cell cycle activator and apoptosis regulator 2): Ccar2<tm1Dac>/Ccar2<tm1Dac> PMID:26074075
- Ccdc80 (coiled-coil domain containing 80): Ccdc80<tm1Ftrm>/Ccdc80<tm1Ftrm> PMID:22753645
- Cdk5rap1 (CDK5 regulatory subunit associated protein 1): Cdk5rap1<tm1.2Tomik>/Cdk5rap1<tm1.2Tomik> PMID:25738458
- Ceacam2 (CEA cell adhesion molecule 2): Ceacam2<tm1Snaj>/Ceacam2<tm1Snaj> PMID:20381490
- Cep19 (centrosomal protein 19): Cep19<tm1.1Jmgi>/Cep19<tm1.1Jmgi> PMID:24268657
- Ces1g (carboxylesterase 1G): Ces1g<tm1Reli>/Ces1g<tm1Reli> PMID:22806626
- Cisd2 (CDGSH iron sulfur domain 2): Cisd2<tm1Tfts>/Cisd2<tm1Tfts> PMID:19451219
- Cox7a2l (cytochrome c oxidase subunit 7A2 like): Cox7a2l<Gt(OST241316)Lex>/Cox7a2l<Gt(OST241316)Lex> PMID:23857330
- Cspg4 (chondroitin sulfate proteoglycan 4): Cspg4<tm1Wbst>/Cspg4<tm1Wbst> PMID:22295099
- Ctf1 (cardiotrophin 1): Ctf1<tm1Msd>/Ctf1<tm1Msd> PMID:21803294
- Cyp4x1 (cytochrome P450, family 4, subfamily x, polypeptide 1): Cyp4x1<tm1.1Beld>/Cyp4x1<tm1.1Beld> PMID:29227996
- Egln2 (egl-9 family hypoxia-inducible factor 2): Egln2<tm1Pec>/Egln2<tm1Pec> PMID:18176562
- Epo (erythropoietin): Epo<Tg(TAg/Epo)134.3LCPjr>/Epo<Tg(TAg/Epo)134.3LCPjr> PMID:15878311
- Ffar3 (free fatty acid receptor 3): Ffar3<tm1Gzt>/Ffar3<tm1Gzt> PMID:21518883
- Ffar4 (free fatty acid receptor 4): Ffar4<tm1(KOMP)Vlcg>/Ffar4<tm1(KOMP)Vlcg> PMID:27853148
- Fgf21 (fibroblast growth factor 21): Fgf21<tm1.1Djm>/Fgf21<tm1.1Djm> PMID:19541642; Fgf21<tm1Emf>/Fgf21<tm1Emf> PMID:19819944
- Gcgr (glucagon receptor): Gcgr<tm1Mjch>/Gcgr<tm1Mjch> PMID:25157166
- Gm26330 (predicted gene, 26330): Gm26330<em1Liuq>/Gm26330<em1Liuq> PMID:37329887
- Gnas (GNAS complex locus): Gnas<tm4Lsw>/Gnas<+> PMID:15883378; Gnas<tm1Lsw>/Gnas<+> PMID:10712433
- Gpd2 (glycerol phosphate dehydrogenase 2, mitochondrial): Gpd2<tm1Tka>/Gpd2<tm1Tka> PMID:12960027
- Gyg1 (glycogenin 1): Gyg1<tm1a(KOMP)Wtsi>/Gyg1<tm1a(KOMP)Wtsi> PMID:28683291
- Hilpda (hypoxia inducible lipid droplet associated): Hilpda<tm1Xen>/Hilpda<tm1Xen> PMID:28739822
- Hoxa11os (homeobox A11, opposite strand): Hoxa11os<em1Kaf>/Hoxa11os<em1Kaf> PMID:37494932
- Hrh3 (histamine receptor H3): Hrh3<tm1Kot>/Hrh3<tm1Kot> PMID:12488429
- Il18 (interleukin 18): Il18<tm1Aki>/Il18<tm1Aki> PMID:17578927
- Immt (inner membrane protein, mitochondrial): Immt<Gt(AW0256)Wtsi>/Immt<+> PMID:36974636
- Impact (impact, RWD domain protein): Impact<tm1.1Casb>/Impact<tm1.1Casb> PMID:31166980
- Kdm3a (lysine (K)-specific demethylase 3A): Kdm3a<tm1.1Yzha>/Kdm3a<tm1.1Yzha> PMID:19194461
- Leap2 (liver-expressed antimicrobial peptide 2): Leap2<em1Jmz>/Leap2<em1Jmz> PMID:34428557
- Lep (leptin): Lep<ob>/Lep<ob> PMID:7815168
- Lepr (leptin receptor): Lepr<db>/Lepr<db> PMID:19582570; Lepr<m5Btlr>/Lepr<m5Btlr> PMID:19582570; Lepr<tm1Jke>/Lepr<tm1Jke> PMID:22326958
- Letm1 (leucine zipper-EF-hand containing transmembrane protein 1): Letm1<Gt(DD0926)Wtsi>/Letm1<+> PMID:23716663; Letm1<Gt(CC0204)Wtsi>/Letm1<+> PMID:23716663
- Mc4r (melanocortin 4 receptor): Mc4r<tm1Lowl>/Mc4r<tm1Lowl> PMID:16269339
- Mir485 (microRNA 485): Mir485<em1Ycao>/Mir485<em1Ycao> PMID:36161914
- Mpc2 (mitochondrial pyruvate carrier 2): Mpc2<em2Finc>/Mpc2<em2Finc> PMID:24910426
- Mrps34 (mitochondrial ribosomal protein S34): Mrps34<m1Anu>/Mrps34<m1Anu> PMID:25816300
- Ncoa3 (nuclear receptor coactivator 3): Ncoa3<tm1.1Bwo>/Ncoa3<tm1.1Bwo> PMID:20534466
- Ncor2 (nuclear receptor co-repressor 2): Ncor2<tm1Rev>/Ncor2<tm1Rev> PMID:19066220; Ncor2<Gt(RRM275)Byg>/Ncor2<+> PMID:20371609
- Ndufa1 (NADH:ubiquinone oxidoreductase subunit A1): Ndufa1<tm1.1Nay>/Y PMID:28506826
- Neu2 (neuraminidase 2): Neu2<em1Kyp>/Neu2<em1Kyp> PMID:35217678
- Nmu (neuromedin U): Nmu<tm1Mko>/Nmu<tm1Mko> PMID:15448684
- Npbwr1 (neuropeptides B/W receptor 1): Npbwr1<tm1Rck>/Npbwr1<tm1Rck> PMID:12925742
- Npy1r (neuropeptide Y receptor Y1): Npy1r<tm1Tped>/Npy1r<tm1Tped> PMID:9623984
- Oma1 (OMA1 zinc metallopeptidase): Oma1<tm1Otin>/Oma1<tm1Otin> PMID:22433842
- Opn3 (opsin 3): Opn3<tm2b(EUCOMM)Wtsi>/Opn3<tm2b(EUCOMM)Wtsi> PMID:31968245
- Ostn (osteocrin): Ostn<tm1.1Geno>/Ostn<tm1.1Geno> PMID:26668395
- Pitrm1 (pitrilysin metallepetidase 1): Pitrm1<tm1a(KOMP)Wtsi>/Pitrm1<+> PMID:26697887
- Pnpla2 (patatin-like phospholipase domain containing 2): Pnpla2<tm1Rze>/Pnpla2<tm1Rze> PMID:16675698; Pnpla2<tm1Rze>/Pnpla2<tm1Rze> PMID:21857651
- Pomc (pro-opiomelanocortin-alpha): Pomc<tm1Sora>/Pomc<tm1Sora> PMID:15070780; Pomc<tm1.1Kgm>/Pomc<tm1.1Kgm> PMID:29226825
- Pon3 (paraoxonase 3): Pon3<tm1Dmsh>/Pon3<tm1Dmsh> PMID:25477283
- Ppargc1a (peroxisome proliferative activated receptor, gamma, coactivator 1 alpha): Ppargc1a<tm1Dpk>/Ppargc1a<tm1Dpk> PMID:15760270
- Ppargc1b (peroxisome proliferative activated receptor, gamma, coactivator 1 beta): Ppargc1b<tm1.1Avp>/Ppargc1b<tm1.1Avp> PMID:17090215
- Prdx5 (peroxiredoxin 5): Prdx5<tm1.1(KOMP)Vlcg>/Prdx5<tm1.1(KOMP)Vlcg> PMID:30044981
- Serpina3c (serine (or cysteine) peptidase inhibitor, clade A, member 3C): Serpina3c<em1Smoc>/Serpina3c<em1Smoc> PMID:35436587
- Sirt3 (sirtuin 3): Sirt3<tm1.1Fwa>/Sirt3<tm1.1Fwa> PMID:21856199
- Sln (sarcolipin): Sln<tm1Peri>/Sln<tm1Peri> PMID:22961106
- Sqstm1 (sequestosome 1): Sqstm1<tm1Hwl>/Sqstm1<tm1Hwl> PMID:22222206
- Tbc1d4 (TBC1 domain family, member 4): Tbc1d4<tm1.2Arte>/Tbc1d4<tm1.2Arte> PMID:23078342
- Ucp1 (uncoupling protein 1 (mitochondrial, proton carrier)): Ucp1<tm1Kz>/Ucp1<tm1Kz> PMID:10748195
- Zeb1 (zinc finger E-box binding homeobox 1): Zeb1<tm1.1Ajg>/Zeb1<tm2.1Ajg> PMID:21980308

Identifier: MP:0005290
Synonyms: reduced oxygen consumption
Parent terms: is a abnormal oxygen consumption
